Disease: long chain 3-hydroxyacyl-CoA dehydrogenase deficiency
Species: Rattus norvegicus
Database: Rat Genome Database disease ontology annotations
Description: A lipid metabolism disorder characterized by early-onset cardiomyopathy, hypoglycemia, neuropathy, and pigmentary retinopathy, and sudden death that has material basis in homozygous or compound heterozygous mutations in the gene encoding long-chain hydroxyacyl-CoA dehydrogenase. The effect of the mutation on enzyme activity results solely from a deficiency in long-chain 3-hydroxyacyl-CoA dehydrogenase.
Identifier: DOID:0061186
Synonyms: deficiency of long-chain 3-hydroxyacyl-coenzyme A dehydrogenase; deficiency of long-chain acyl-CoA dehydrogenase; LCHADD; LCHAD deficiency; LCHAD deficiency with maternal acute fatty liver of pregnancy; long-chain acyl-CoA dehydrogenase deficiency
Parent terms: is a autosomal recessive disease; is a lipid metabolism disorder
Evidence codes: ISO sequence orthology; ISS sequence or structural similarity

Genes annotated directly (3):
- Acadl (acyl-CoA dehydrogenase, long chain): ISO from ClinVar PMID:25741868
- Hadha (hydroxyacyl-CoA dehydrogenase trifunctional multienzyme complex subunit alpha): ISO from OMIM; ISO from ClinVar PMID:10352164; ISS from MouseDO
- Hmgcl (3-hydroxy-3-methylglutaryl-CoA lyase): ISO from ClinVar PMID:10916782
